# positive regulation of response to wounding (GO:1903036)

Organism: Drosophila melanogaster
Source: FlyEnrichr library GO Biological Process 2018
Set type: genes annotated to a Gene Ontology biological process

Genes (16):
Rac1, rl, Archease, Egfr, chic, Imp, Pkn, Rho1, Mtl, dia, Cad96Ca, Cdc42, Akt, holn1, Rok, Rac2
